Organism: Mus musculus
Source: miEAA, miRTarBase mature

microRNAs (5):
- mmu-miR-429-3p
- mmu-miR-200b-3p
- mmu-miR-686
- mmu-miR-200c-3p
- mmu-let-7b-5p

microRNA set: Rdh10
